PMC2808241__F7
Homo sapiens, Harmonizome dataset PFOCR Pathway Figure Associations 2024

Genomic Profiling of Messenger RNAs and MicroRNAs Reveals Potential Mechanisms of TWEAK-Induced Skeletal Muscle Wasting in Mice (Pathway Figure Optical Character Recognition, )

Study: PMC2808241
Link: https://pfocr.wikipathways.org/figures/PMC2808241__F7.html
Set type: pathway
Association: protein-pathway associations extracted from figures in published literature
Measurement: association by literature curation

Genes (30):
- ANKRD2 (ankyrin repeat domain 2)
- BIRC2 (baculoviral IAP repeat containing 2)
- DNER (delta/notch like EGF repeat containing)
- ENO1 (enolase 1)
- FBXW7 (F-box and WD repeat domain containing 7)
- FLG (filaggrin)
- FOS (Fos proto-oncogene, AP-1 transcription factor subunit)
- GAA (alpha glucosidase)
- HEY1 (hes related family bHLH transcription factor with YRPW motif 1)
- IVL (involucrin)
- JUN (Jun proto-oncogene, AP-1 transcription factor subunit)
- LMO1 (LIM domain only 1)
- LORICRIN (loricrin cornified envelope precursor protein)
- MARCKSL1 (MARCKS like 1)
- MFAP2 (microfibril associated protein 2)
- MYC (MYC proto-oncogene, bHLH transcription factor)
- MYH4 (myosin heavy chain 4)
- NID2 (nidogen 2)
- NOTCH1 (notch receptor 1)
- NOTCH3 (notch receptor 3)
- NRAP (nebulin related anchoring protein)
- PGAM2 (phosphoglycerate mutase 2)
- PRELP (proline and arginine rich end leucine rich repeat protein)
- PSMD3 (proteasome 26S subunit, non-ATPase 3)
- PTGDS (prostaglandin D2 synthase)
- SFRP4 (secreted frizzled related protein 4)
- TCAP (titin-cap)
- TEAD4 (TEA domain transcription factor 4)
- TP53 (tumor protein p53)
- TTN (titin)
